# MHC class II protein complex

Organism: Xenopus tropicalis
Source: Gene Ontology annotations
Aspect: cellular component
Evidence codes: IBA biological aspect of ancestor; IEA electronic annotation

A transmembrane protein complex composed of an MHC class II alpha and MHC class II beta chain, and with or without a bound peptide or polysaccharide antigen.

Genes annotated directly (3):
- LOC105948244: part of, IBA
- LOC108645255 (tyrosine-protein phosphatase non-receptor type substrate 1): part of, IBA
- mhc2-dmb (major histocompatibility complex, class II, DM beta): part of, IEA

Genes annotated directly: part of, IEA; IBA (4):
mhc2-daa mhc2-dma mhc2-dab mhc2-dcb

Identifier: GO:0042613
Parent terms: is a MHC protein complex
